Transcription factor: Spi1 (Spi-1 proto-oncogene) (part 9 of 11)
Species: Mus musculus
Database: UniBind robust binding sites
Method: ChIP-seq peaks with a well-placed motif match, within 1000 bases of a transcription start site; from most of the collection's experiments

Genes with a site, most supported first, continued:
ENSMUSG00000107344, ENSMUSG00000104911, Gm49138, Gm49140, Gm35996, Gm49278, Gm49300, ENSMUSG00000115749, Cox6c, Gm34529, Gm24833, ENSMUSG00000084562, Trhr, Pkhd1l1, ENSMUSG00000058463, Csmd3, Gm27926, ENSMUSG00000115477, Gm7595, Gm49497, ENSMUSG00000093058, ENSMUSG00000115169, Gm28116, Rhpn1, Naprt,
Scx, ENSMUSG00000115920, ENSMUSG00000098996, ENSMUSG00000099059, Lgals2, Tmem184b, Cby1, Fam227a, Gm31462, Mchr1, Tnfrsf13c, ENSMUSG00000093243, Ttll12, Sult4a1, ENSMUSG00000116041, AU022754, ENSMUSG00000116190, Adcy6, Gm16031, Krt85, ENSMUSG00000106412, ENSMUSG00000115903, Gm49547, Dnaja3, 4930562C15Rik,
Gm16861, Abat, ENSMUSG00000093251, Tnp2, Prm3, Rmi2, Gm33155, ENSMUSG00000115882, Slc7a4, Hira, Mrpl40, A930003A15Rik, ENSMUSG00000099233, Gm10241, Abcc5, Vwa5b2, Gm49748, Gm46544, Gm49679, Xxylt1, Gm49404, Meltf, Smco1, Slc51a, Pdia5,
ENSMUSG00000096627, Gm6815, ENSMUSG00000096823, ENSMUSG00000096186, ENSMUSG00000094139, Gm49600, Rabl3, Gtf2e1, ENSMUSG00000081444, Dppa2, Gm49576, Cldnd1, Or5h18, ENSMUSG00000116631, Gm31258, ENSMUSG00000115469, Adamts5, Krtap8-1, Hunk, ENSMUSG00000081176, ENSMUSG00000076304, Gm48979, Gm15340, B3galt5, Tmprss2,
Fbl-ps2, Rps18-ps7, Dll1, ENSMUSG00000097379, Gm49752, Vmn1r234, ENSMUSG00000093788, Zfp40, Casp16, Caskin1, Mrps34, Eme2, Cerox1, ENSMUSG00000096451, Mettl26, Prr35, D630044L22Rik, Rab11fip3, Rgs11, ENSMUSG00000117551, Gm49897, Gm15318, U2af1, Cryaa, Gm49999,
A530088E08Rik, ENSMUSG00000117373, H2-Ab1, Gm20442, H2-T23, H2-T7, H2-T5, ENSMUSG00000101932, Gm20545, Trim31, Polr1has, Polr1h, Or2i1, ENSMUSG00000117217, Mymx, Gm5093, Bicral, Apobec2, Gm49901, Gm5094, Sult1c1, ENSMUSG00000106418, Kdm4b, Gm49853, Gm49859,
Gm18736, Ndufv2, Six2, 2010106C02Rik, Gm50039, Gm4832, Gtf2a1l, Gm15404, Gm20939, Gm5047, ENSMUSG00000092097, Colec12, Gm23350, Gm7575, Taf4b, Gm24228, ENSMUSG00000117504, Gm38410, Gm16344, Camk4, ENSMUSG00000097710, Reep2, Hspa9, Psd2, Zmat2,
Pcdhb9, Pcdhb15, Slc25a2, Pcdhga6, Pcdhgb5, Fchsd1, ENSMUSG00000085289, Sh3rf2, ENSMUSG00000117753, 9130209A04Rik, Hsd17b4, Gm50439, Lmnb1, Marchf3, Prrc1, Pdgfrb, Gm6974, Psmg2, Cep76, Gm8887, Cfap53, Haus1, Gm7447, ENSMUSG00000118057, 4930592I03Rik,
Dipk1c, ENSMUSG00000089760, Ppp6r3, Tbx10, Yif1a, Klc2, ENSMUSG00000117710, 4930481A15Rik, ENSMUSG00000118194, Zfta, Tex54, Dagla, Or10q3, Or10v1, Olfr1421-ps1, Gm44858, Or5b104, Or10q12, Or9i14, Gnaq, Pcsk5, 1110059E24Rik, Gm8825, Lipo3, ENSMUSG00000118513,
ENSMUSG00000087783, Exoc6, Cyp2c70, Sfrp5, Loxl4, ENSMUSG00000117682, Cyp2c23, Mir5114, Gm20538, Lbx1, Gm24610, ENSMUSG00000086121, Sorcs3, ENSMUSG00000089004, Adra2a, ENSMUSG00000118178, Gm50285, Ccdc172, Slc18a2, Gm29261, Olah, Bend7, ENSMUSG00000086670, Ccdc3, ENSMUSG00000081005,
ENSMUSG00000095951, Gm37343, Gm38257, ENSMUSG00000076950, ENSMUSG00000081619, Carlr, Ptf1a, Ptf1aos, Gm13356, Gm13415, Rnf224, Abca2, Rabl6, Lcn4, ENSMUSG00000086560, Phyhd1, 9330198N18Rik, Gm13611, ENSMUSG00000085087, Ralgps1, Lmx1b, Mvb12b, B3galt9, ENSMUSG00000084768, ENSMUSG00000081496,
ENSMUSG00000085141, Gm44146, Gm18791, Gm13477, ENSMUSG00000081272, Gm13488, Pla2r1, Bbs5, Ubr3, Chn1os3, Hoxd10, Gm14396, Hoxd8, ENSMUSG00000089015, ENSMUSG00000085921, Gm13678, ENSMUSG00000085135, Or5g25, Or12e1, Or4c101, Or4c52, ENSMUSG00000087018, Large2, Chst1, ENSMUSG00000106196,
ENSMUSG00000058281, Gm13874, Gm13887, Gm13902, Or4f14d, Ryr3, Gjd2, Gjd2os, Dph6, Gm13972, Disp2, Rhov, ENSMUSG00000082369, 4930517E11Rik, Dut, Fbn1, Fbln7, Il1bos, Gm28196, Gm24451, Lzts3, Cenpb, 5330413P13Rik, 4921508D12Rik, 1700026D11Rik,
ENSMUSG00000085640, ENSMUSG00000080895, ENSMUSG00000086384, Polr3f, Dzank1, Zfp1005, Ninl, Snph, Rspo4, Rps15a-ps7, Sox12, Gm21850, Ggt7, Rpl21-ps9, Gm14173, ENSMUSG00000076230, Samhd1, Nnat, ENSMUSG00000077990, Vstm2l, Ralgapb, Gtsf1l, Pabpc1l, Mir7678, Slc2a10,
ENSMUSG00000085618, ENSMUSG00000088926, 1110018N20Rik, Mir7004, 4930470P17Rik, Pmepa1, Pmepa1os, Gm14399, Sycp2, Taf4, 4921531C22Rik, Rbbp8nl, Col20a1, Ptk6, Mir7006, Polr3k, Gm8826, Mrps28, Pmp2, ENSMUSG00000104092, ENSMUSG00000089149, ENSMUSG00000096211, Gm43160, Egfem1, Gm38029,
Zfp639, Zfp267, Gm17835, Gm12376, Gm12532, Gm20755, ENSMUSG00000086181, Mgst2, ENSMUSG00000104831, Rfxap, Dclk1, Gm42607, Pfn2, Gm42511, Gm37672, ENSMUSG00000077487, ENSMUSG00000093226, Gm10710, Gm8869, Kirrel1, Hapln2, Gpatch4, Fdps, Hcn3, ENSMUSG00000086389,
Nup210l, Gm16048, S100a16, Crct1, Crnn, Tdpoz1, Setdb1, Plekho1, Gm43534, Prkab2, Ttf2, Bcas2, Gm42699, ENSMUSG00000106453, ENSMUSG00000089999, Atp5pb, Gm4540, Chil6, A630076J17Rik, Gstm2, Sort1, Celsr2, Sars1, Gm42457, Ptbp2,
Gm18384, Gm9353, Tlcd4, A530020G20Rik, 4930432M17Rik, Abca4, Gm10959, Prss12, ENSMUSG00000105784, Gm42972, Gm28543, ENSMUSG00000092701, ENSMUSG00000065788, ENSMUSG00000104859, Lef1os1, Mir1895, Gm5105, Gm43614, Gm43612, Clca3a2, Ddah1, ENSMUSG00000105407, AI115009, Vmn1r2, Rps10-ps3,
ENSMUSG00000083023, Cfap418, ENSMUSG00000106355, Rbm12b1, ENSMUSG00000080359, Gm11837, Gm11903, Gm11909, ENSMUSG00000083872, ENSMUSG00000084352, Shb, ENSMUSG00000080816, Ppp3r2, Hsdl2, Mup4, ENSMUSG00000081755, Gm11751, Klhl9, Gm26566, Gm13283, Gm49890, Elavl2, Fggy, Gm12685, Gm12686,
Gm37117, Gm54246, Gm12746, Gm12738, Gm12833, Dmbx1, Gm22335, Tmem53, Armh1, ENSMUSG00000085749, Ipo13, ENSMUSG00000094494, Gm45579, Gm12903, ENSMUSG00000083104, Epha10, Cdca8, Airim, Gm25323, Gjb3, Csmd2, ENSMUSG00000087459, Gm15906, Fam229a, Adgrb2,
Gm26716, ENSMUSG00000077323, Gm28872, Lin28a, Gm13061, ENSMUSG00000083678, Gm27022, Rap1gap, Alpl, Pink1, Camk2n1, Nbl1, Gm13021, Padi4, Gm26226, ENSMUSG00000083930, Zfp988, Zfp985, Disp3, Gm15969, ENSMUSG00000081086, Gm13070, Slc45a1, Pank4, Pex1,
Mterf1b, Fam237b, Adam22, ENSMUSG00000105870, Speer4cos, Sema3c, Magi2, Fam185a, Ccdc146, ENSMUSG00000083006, Lhfpl3, Gm43827, Galntl5, ENSMUSG00000090671, En2, Cnpy1, ENSMUSG00000105999, Cimip2c, Dnajc5g, Ift172, Gm43459, E130018O15Rik, Hmx1, Drd5, Fgfbp1,
Gm42981, ENSMUSG00000105020, Gm23015, Gm43237, ENSMUSG00000094244, Gm43792, Grxcr1, ENSMUSG00000043484, Gabra4, Lrrc66, Spata18, ENSMUSG00000106735, Gm43102, ENSMUSG00000047652, Tmprss11a, ENSMUSG00000088949, Klhl8, Gbp10, Gm22557, Pxmp2, Lrcol1, Pitpnb, ENSMUSG00000099219, Gm27680, Gm42489,
Unc119b, Gm13832, Gm42854, Tesc, Gm43269, Gm10390, Gm42657, Gm42930, Aldh2, Gm42879, Tctn1, Gm44574, Gm43034, Rilpl1, Aacs, Tpst1, ENSMUSG00000099255, 4933404O12Rik, ENSMUSG00000106476, Gm15502, Chlsn, Gm43704, Gm43702, Gm43195, Foxk1,
Gm43037, Grid2ip, Daglb, Gm43561, Zscan25, Plut, Cdx2, Gm50627, 2310047D07Rik, Dlx6, Tac1, Gm3148, Ankrd7, Gm42573, ENSMUSG00000096522, Tmem229a, Gm20756, Pax4, ENSMUSG00000086542, Gm43293, Gm26807, Dennd11, Tas2r137, Trbv13-1, Trbv14,
ENSMUSG00000104326, Epha1, Ezh2, Rny1, Gm6443, ENSMUSG00000107727, Gm18765, ENSMUSG00000086946, Wipf3, Plekha8, Adcyap1r1, ENSMUSG00000092903, Lancl2, Gm43892, Atoh1, Gm42543, Igkv4-79, Igkv4-72, Igkv4-57, Igkv4-54, Igkv4-50, Igkv5-45, Igkv8-28, Igkv8-19, Gm8853,
Gm42720, Gm43906, Thnsl2, Gm44175, Gm44172, Reep1, Gm15402, Gm5311, Gm15864, Gm44145, Lbx2, Gm44416, ENSMUSG00000087799, Vmn1r44, Gm44224, Suclg2, Gm23234, Gxylt2, Oxtr, Rpusd3, Prrt3, ENSMUSG00000107434, Gm15884, Plekhg6, Prmt8,
Gm4691, Gm44190, Gm44216, Clec9a, Gm44135, Klri1, Klra8, Gm44133, 4933406J09Rik, Slco1a8, Gm44068, Sox5os4, Pthlh, Dennd5b, 9430041J12Rik, Gp6, Eps8l1, Vmn1r61, Peg3, Usp29, ENSMUSG00000098657, Gm3912, ENSMUSG00000110139, Zik1, Gm45379,
Vmn1r79, Gm4224, Zfp324, Obox4-ps25, Pvr, Mir7047, Dmac2, Gm45228, Gm44924, Fcgbp, Dyrk1b, ENSMUSG00000108926, Sdhaf1, Tmem147, Tmem147os, Gm44837, Cebpa, Gm45091, Pdcd5, Zfp536, Gm44816, Klk1b1, Klk1b9, Gm45198, Gm45126,
Lmtk3, Sergef, Gm45629, Uevld, Ptpn5, ENSMUSG00000109170, Nell1os, ENSMUSG00000094218, Pcsk6, Gm20684, Chsy1, ENSMUSG00000109342, ENSMUSG00000066697, Gm45007, ENSMUSG00000052629, ENSMUSG00000059146, Blm, Homer2, Gm44826, Prcp, ENSMUSG00000055446, Gm8556, ENSMUSG00000109906, Or52b4, Or52m2,
Hbb-bh2, Or52h1, Or52n5, Trim3, Or2ag13, Or2ag2b, ENSMUSG00000109861, Syt9, Cyb5r2, 1600010M07Rik, Snora23, Calcb, Insc, ENSMUSG00000089348, Gm45020, B230311B06Rik, Hs3st2, 4933432K03Rik, Gm44985, Zkscan2, ENSMUSG00000104236, 1700123J17Rik, Gm45141, Kctd13, Gm49388,
ENSMUSG00000108713, 4933402N03Rik, 1700029B22Rik, Ebf3, ENSMUSG00000098629, Gm6376, Mir210, Mir7063, Gm4553, Krtap5-21, Gm49369, Gm49394, R74862, Gm37364, Gm44998, Fcer2a, Gm45049, ENSMUSG00000086805, ENSMUSG00000064507, ENSMUSG00000109432, Gm44956, ENSMUSG00000031510, ENSMUSG00000097421, Tfdp1, Tdrp,
Defb1, Zmat4, Adam5, Ddhd2, Gm17484, Hgsnat, Gm45250, Gm45647, Adrb3, ENSMUSG00000109674, Chrnb3, Gm24202, Rnf122, ENSMUSG00000109750, ENSMUSG00000095202, ENSMUSG00000109773, Ppp1r3b, Prag1, Gm45690, Zdhhc2, Gm7561, ENSMUSG00000109613, Apela, Gm45886, Gm7619,
Csgalnact1, Lpar2, Pde4c, Kcnn1, Aprt-ps, Gm45735, ENSMUSG00000083922, Calr3, 1700030K09Rik, ENSMUSG00000097000, ENSMUSG00000093276, Gm45822, ENSMUSG00000074235, Pou4f2, 1700011L22Rik, ENSMUSG00000094594, Klf1, Rps13-ps1, Gm18602, ENSMUSG00000055968, ENSMUSG00000094790, Gm45427, Gm2875, Gm26843, Gm31224,
Mir7073, Gm45887, Ces2g, Hydin, ENSMUSG00000089344, Atp2c2, Foxc2, ENSMUSG00000097783, Gm17786, Gm27030, Cpne7, Def8, Mir1967, Sipa1l2, Pcnx2, Irf2bp2, Gm10717, Gm17535, Alkbh8, Aasdhppt, Casp4, ENSMUSG00000111648, 1700019J19Rik, Izumo1r, Taf1d,
Deup1, Gm48711, Gm53025, Angptl8, Snx19, ENSMUSG00000111109, Gm47717, ENSMUSG00000111166, Gm47481, Gm38292, Or10aq1-ps1, ENSMUSG00000110849, ENSMUSG00000111462, Tecta, ENSMUSG00000076355, Gm36799, Mfrp, Nherf4, Cd3e, Gm48720, ENSMUSG00000110767, Zw10, ENSMUSG00000105991, Tmprss5, Arhgap20os,
Gm6980, Gm15625, Gm7435, Gm47235, Cplx3, Larp6, Gm47240, ENSMUSG00000111193, ENSMUSG00000094201, Gm19219, Aph1c, Gm17098, ENSMUSG00000111043, Gm37150, ENSMUSG00000098959, Gm37955, Leo1, Sack1b, Mlip, Gm10635, ENSMUSG00000111757, Gm11114, Gm37374, Chst2, Gm19193,
Trpc1, Rnf7, Pxylp1, Gm37260, Ky, Gm29600, Nphp3, Ackr4, ENSMUSG00000106657, Bsn, Gm37247, Dag1, Tmem89, ENSMUSG00000104572, Fbxw18, Gm43209, Pth1r, Trank1, Susd5, Trim71, Dync1li1, Gm45897, Xylb, Ccr8, Gm38642,
Klhl40, 1700048O20Rik, Gm47131, Gm47136, Lars2, ENSMUSG00000080186, Kcnd1, ENSMUSG00000045217, Gm22592, Rhox8, ENSMUSG00000082497, Gm6024, Gm14610, Smarca1, Slc25a14, ENSMUSG00000081439, ENSMUSG00000086173, ENSMUSG00000083683, Plac1, Gm7073, ENSMUSG00000083576, ENSMUSG00000082794, Srpk3, Il1rapl1, Gm14925,
ENSMUSG00000081397, Gm4779, Cdx4, Nexmif, ENSMUSG00000082354, Gm14983, Cenpi, Mir7093, Armcx2, Gm15017, Il1rapl2, Col4a5, Gm15131, Gm5395, Samt2b, ENSMUSG00000085711, Gm15187, Ace2, Bmx, Xkr4, Gm36965, Gm38372, Sntg1, ENSMUSG00000104025, Prex2,
Sulf1, Slco5a1, Prdm14, 4930444P10Rik, Il17f, ENSMUSG00000100819, Gsta3, Mir30a, Gm37906, ENSMUSG00000102093, Rab23, Gm38049, Gm33533, Gm38115, Gm38135, Gm23722, Gm17970, Gm37915, ENSMUSG00000060424, Pou3f3, Gm29610, Gm29041, ENSMUSG00000095757, Dnah7b, Gm8391,
Nabp1, ENSMUSG00000100007, Gm24251, Gm37607, Carf, ENSMUSG00000103822, Zdbf2, ENSMUSG00000087561, ENSMUSG00000092705, Adam23, Rpl10a-ps1, ENSMUSG00000090042, Unc80, Erbb4, Gm16076, Gm37503, Gm37264, Obsl1, Sgpp2, ENSMUSG00000090486, Gm24160, Serpine2, Col4a4, Col4a3, ENSMUSG00000065055,
ENSMUSG00000113880, ENSMUSG00000101784, Daw1, Gm29519, ENSMUSG00000079455, Gm18180, Gm37152, Efhd1, Dnajb3, Gm4753, Gbx2, Col6a3, Gm37048, Or9s13, Gpc1, Aqp12, Gal3st2c, Rnf152, Gm17634, ENSMUSG00000054006, Dsel, 3830432H09Rik, C1ql2, Dpp10, ENSMUSG00000101600,
Gm38301, Gm25384, Gm29597, Gm37278, Gm28914, Gm10188, Sox13, Mybph, ENSMUSG00000096676, Kdm5b, Gm26783, Elf3, Gm37333, ENSMUSG00000104366, Rnu7-ps3, Gm23534, Gm22727, Gm37080, 2310009B15Rik, Crb1, 4933436E23Rik, Rbm6-ps2, Rgs8, ENSMUSG00000102404, Teddm1a,
Gm38352, ENSMUSG00000093286, Fam163a, Abl2, Gm37788, ENSMUSG00000103522, Gm37212, Gm6177, Prrx1, Gm37119, Gm7626, ENSMUSG00000091393, Gm37232, Lmx1a, ENSMUSG00000088291, Gm37065, Or10j3b, Cadm3, Spta1, Pld5, Gm38053, Gm37463, Gm37390, Parp1, Mixl1,
ENSMUSG00000103178, ENSMUSG00000054135, Gm37018, BC085271, Esrrg, Gm37178, Kcnk2, ENSMUSG00000104507, ENSMUSG00000103114, ENSMUSG00000095504, Nek2, Gm38037, ENSMUSG00000094131, Utp25, ENSMUSG00000089683, Gm37132, Fbxo5, Nup43, B430219N15Rik, Samd5, Grm1, Sf3b5, Plagl1, ENSMUSG00000098635, Ect2l,
9230106D20Rik, Il20ra, ENSMUSG00000112371, Mtcl3, ENSMUSG00000056316, ENSMUSG00000088600, Gm48093, Gm47445, Gm47508, Gm47048, Rfpl4b, Gpr6, Nr2e1, ENSMUSG00000086434, Gm16546, Gm47926, ENSMUSG00000091358, Gm18669, ENSMUSG00000110891, Popdc1, Gm47016, Gm48788, Dcbld1, Gm47722, Spock2,
Gm17455, Gm20611, ENSMUSG00000104762, Gm48077, Aifm2, Macroh2a2, Col13a1, Tspan15, Dna2, Hnrnph3, Gm18636, Bicc1, ENSMUSG00000112608, ENSMUSG00000112686, ENSMUSG00000055872, Mmp11, Chchd10, Gm867, Gm7842, 2610008E11Rik, Spmap2, Shc2, Gm47163, Gm25794, Fstl3,
Prss57, Gpx4, Uqcr11, Onecut3, Gm49322, Mir1982, Lmnb2, Atcay, Gipc3, Gm48551, Tle2, Spata31h1, Gm47170, Gm26357, Ano4, Gm5780, Gm47591, Mir1251, Gm48867, Gm48882, Gm33782, ENSMUSG00000080347, Gm25658, Gm48761, Lrriq1,
Gm48207, Ppfia2, Gm19007, Gm19005, 1700010J16Rik, Tmem19, ENSMUSG00000112099, Gm26495, Kcnmb4, Kcnmb4os2, Gm9002, Gm34045, Gm47009, Msrb3, ENSMUSG00000086522, Gm35865, Gm47582, Tafa2, ENSMUSG00000112283, Gm30539, Gm47972, Mir546, Marchf9, Gm48815, Apof,
Gm17201, Gm47093, Itga7, ENSMUSG00000107399, ENSMUSG00000112195, Gm11948, Gm24013, Gal3st1, Sec14l3, Rnf215, Rasl10a, Pold2, Adcy1, Spmip7, Grb10, Gm12020, ENSMUSG00000096061, Wdpcp, Mdh1, ENSMUSG00000088010, 1700061J23Rik, 4933427E13Rik, Bod1, Gm38061, Smim23,
Fgf18, Tlx3, Gm12116, Gabrp, Gm22022, Slit3, Wwc1, Pttg1, ENSMUSG00000084307, Adra1b, Gm12165, Adam19, ENSMUSG00000081078, Gm12189, Or2y1, Mrnip, Zfp2, ENSMUSG00000093734, Or2y6, ENSMUSG00000082380, Glra1, Igtp, Lypd8l, Trim17, H3f4,
Obscn, ENSMUSG00000084145, Mprip, Gm12623, ENSMUSG00000094566, Natd1, Tnfrsf13b, Aldh3a1, Slc47a2, Epn2, Slc5a10, Gm12278, ENSMUSG00000085762, 9630013K17Rik, Arhgap44, Pirt, Mir6406, Odf4, Rangrf, 9130213A22Rik, Efnb3, Atp1b2, ENSMUSG00000083485, Spem2, Tmem256,
Alox15, Inca1, Mir6925, C1qbp, Ggt6, P2rx1, Or3a1c, ENSMUSG00000106179, Serpinf1, ENSMUSG00000087059, Coro6, ENSMUSG00000077442, Psmd11, ENSMUSG00000109297, Heatr9, ENSMUSG00000087779, Rad51c, Tex14, Gm25968, Ccdc182, ENSMUSG00000081304, Gm11493, Xylt2, Gm11542, Dlx4os,
Gm11535, Hoxb8, Mir8103, ENSMUSG00000084936, Mrpl45, ENSMUSG00000082715, Gm11631, Krt23, Gm52963, Krtap4-21, Krt19, Wnk4, Sost, Fam171a2, ENSMUSG00000092641, ENSMUSG00000092371, ENSMUSG00000110636, Gm11659, Sox9, ENSMUSG00000075437, Cpsf4l, Cdr2l, Srp68, Gm11734, Tha1,
Gm11748, Fscn2, Ccdc57, Tex19.2, Foxk2, Gm29513, Gm31938, Wdcp, Klhl29, Rhob, ENSMUSG00000098314, ENSMUSG00000097627, ENSMUSG00000113285, 4930448C13Rik, Gm36372, Ntsr2, Gm48290, Gm9229, 5730507C01Rik, Gm49697, Gm48669, Gm48044, 2410018L13Rik, Gm48046, Rrm2,
Gm9318, Gm26211, Gm48897, Cmpk2, Dcdc2c, Gm48080, Myt1l, Pxdn, ENSMUSG00000092653, Gm32443, Lamb1, Slc26a4, Twist1, ENSMUSG00000089043, Gm48264, Gm25438, Gm18442, Scin, Nrcam, Gm2089, Foxg1, Gm34304, Ttc6, ENSMUSG00000112851, Gm2754,
Gm48359, Dnaaf2, Vcpkmt, ENSMUSG00000065327, Sav1, ENSMUSG00000113302, Dact1, 4930404H11Rik, Gm26709, Mnat1, Sptb, ENSMUSG00000111933, Galnt16, ENSMUSG00000097801, Gm26796, Gm29361, Acot3, Gm40474, Gm8385, ENSMUSG00000113249, ENSMUSG00000103301, Tgfb3, Gm48008, ENSMUSG00000113555, Tmem63c,
Gm18631, Gm48564, 3200001D21Rik, Nrxn3, Gm48700, Gm47686, Gm2139, Gm18749, Kcnk10, Gm47138, 1700064M15Rik, Gm10432, Gm49732, Clmn, Tunar, Bdkrb1, ENSMUSG00000083861, Dlk1, Mir543, Mir666, ENSMUSG00000112940, Gm34667, Mir1247, Dio3os, Dio3,
ENSMUSG00000113361, ENSMUSG00000114110, 4930595D18Rik, Ckb, Zfyve21, Xrcc3, Zbtb42, Gm47474, Mir6941, ENSMUSG00000104729, Ighg3, Ighj4, Ighd6-2, ENSMUSG00000095612, ENSMUSG00000095565, ENSMUSG00000076646, Ighv7-1, Ighv14-2, Ighv10-2, ENSMUSG00000076688, ENSMUSG00000103290, ENSMUSG00000102656, ENSMUSG00000095170, Ighv1-71, ENSMUSG00000105928,
ENSMUSG00000094075, Ighv1-82, ENSMUSG00000096694, ENSMUSG00000113259, ENSMUSG00000086265, Pitrm1, Gm47401, ENSMUSG00000088609, Gm47494, ENSMUSG00000113290, Gm48444, Mir6942, ENSMUSG00000085331, Mir1983, Gm11292, Vmn1r198, H2bc7, H2ac7, ENSMUSG00000088030, Slc17a3, 4932702P03Rik, Dcdc2a, Gm11353, Gm47086, ENSMUSG00000113554,
Gm48770, ENSMUSG00000114581, Gm49351, Gm47351, ENSMUSG00000114710, Gm48192, Gm33195, Rbm24, Nhlrc1, Barx1, Gm23482, Gm19011, Diras2, Simc1, Unc5a, Mir6943, Neurog1, Spock1, Rpl13-ps2, Ctla2b, Gm49392, Gm48735, ENSMUSG00000096098, Gm48812, 4933433G19Rik,
Gm48733, Zfp874b, Zfp273, 1700084F23Rik, 1700100L14Rik, Gm48000, Ndufs6, Gm8062, Slc9a3, Ahrr, Sdha, Ccdc127, Lrrc14b, Gm48254, Gm48549, Gm55122, Vcan, Acot12, 4833422C13Rik, Ankrd34b, Thbs4, Mtx3, Jmy, Gm48287, Gm48349,
Gm48712, Fam169a, 5330416C01Rik, Foxd1, Gtf2h2, ENSMUSG00000104214, ENSMUSG00000114326, Gm25631, Gm48208, Gm15288, Ccno, Mcidas, ENSMUSG00000114715, ENSMUSG00000114655, Fst, Gm47040, Gm10734, ENSMUSG00000114889, Gm48265, Gm48300, 1700074H08Rik, Gm3164, Gm3411, Gm48603, Gm5087,
Synpr, ENSMUSG00000114480, ENSMUSG00000114737, Gm47758, Lrrc3b, B230110C06Rik, ENSMUSG00000114937, Mir6946, ENSMUSG00000088456, Cacna2d3, Gdf10, Npy4r, ENSMUSG00000098696, ENSMUSG00000090265, Gm49123, Gm48917, ENSMUSG00000062081, Gm49096, ENSMUSG00000087756, Otx2os1, Gm49154, LOC118568148, Or4k1, Ccnb1ip1, Rnase11,
Or6s1, Gm21718, ENSMUSG00000115280, Ndrg2, Tppp2, Or10g3, Trav6n-6, Trav7-5, Trav4-4-dv10, Trav20, Traj48, Traj14, Traj13, Traj12, Slc22a17, Mir208a, Nfatc4, ENSMUSG00000114820, Gm23593, Gm5142, Gm47694, Dleu7, 9630015K15Rik, Scara3, Nefm,
Nkx3-1, Ppp3cc, ENSMUSG00000106195, 2410012E07Rik, Gm49011, Gm10845, ENSMUSG00000115175, Gm32455, Pcdh17, Gm49061, Gm49158, Gm48963, Gm48981, Gm24680, Gm49006, Gm9290, ENSMUSG00000096444, Gm49220, Gm24345, Pou4f1, Gm48971, 1700128A07Rik, Gm18369, Mir18, Mir17,
Gpc5, Gm38045, Gpc6, Gm23669, ENSMUSG00000084476, ENSMUSG00000115835, Timm8a2, Zic5, ENSMUSG00000084024, Gm2150, Ranbp3l, Mir1898, ENSMUSG00000095678, Gm6533, Gm48996, Gm6576, Gm8472, Gm49233, Matn2, 4930413F20Rik, Gm49246, ENSMUSG00000084382, ENSMUSG00000086125, ENSMUSG00000115009, Sybu,
Aard, Samd12, Enpp2, ENSMUSG00000115200, ENSMUSG00000114969, Gm36617, Gm19510, 4933412E24Rik, Gm48951, ENSMUSG00000115646, ENSMUSG00000096173, Gml, Gml2, ENSMUSG00000100287, Gm28069, Gm28502, Ly6g2, Ly6h, Zfp41, Gm15945, Gm9568, Mroh6, Zfp623, Grina, Scrt1,
Slc39a4, Apol10c-ps, Gm7318, Cacna1i, Polr3h, Mei1, Tcf20, A4galt, Rtl6, Arhgap8, Gm20556, ENSMUSG00000093831, ENSMUSG00000093394, Mov10l1, Panx2, Mapk12, Cimap1b, Klhdc7b, Syce3, Rabl2, Syt10, Redic1, Nell2, Gm24668, Gm49172,
Slc48a1, 1700031M16Rik, Fam186b, Gm49483, Nckap5los, Gm20564, Tmprss12, ENSMUSG00000090062, Gm49499, Mir1941, Gm5414, Krt71, Gm9918, Espl1, Gm49479, Hoxc12, Cmarr, Gm49482, Ppp1r1a, Cdip1, Gm49451, Prm1, Prm2, Gm49432, ENSMUSG00000090808,
ENSMUSG00000075395, ENSMUSG00000116213, Ypel1, Smpd4, Ca15, Gsc2, Tango2, Tbx1, Or2l13, Yeats2, Clcn2, Tra2b, Crygs, Fetub, Gm6493, ENSMUSG00000084439, Gm46545, Gm31583, Gm41434, Gm24440, P3h2, Gm1968, 4632428C04Rik, Lrrc15, Gm49736,
Gm49731, Lrch3, ENSMUSG00000116728, Fam162a, Gm24437, ENSMUSG00000094639, Ildr1, Stxbp5l, Tmem39a, ENSMUSG00000081651, Drd3, Cfap44, Phldb2, ENSMUSG00000088083, Gm18694, Gm8824, ENSMUSG00000022639, Vgll3, Gm15555, Gm30726, Gm5675, E330011O21Rik, Gm49590, Gm36001, Sim2,
Gm6599, ENSMUSG00000085884, Gm49907, ENSMUSG00000116620, Tmem242, ENSMUSG00000068120, ENSMUSG00000116860, 6530411M01Rik, Dact2, Gm34510, Gm5091, ENSMUSG00000071273, Vmn1r226, ENSMUSG00000117013, ENSMUSG00000117049, Gm7912, Gm16275, ENSMUSG00000094175, Eci1, Npw, Ndufb10, Tpsab1, Gm50026, Jmjd8, Rhbdl1,
Phf1, Mir3083, Bltp3a, Gm49803, Scube3, Tulp1, Pxt1, ENSMUSG00000117050, ENSMUSG00000067575, Gm50017, Glo1, Gm50242, ENSMUSG00000118284, Gm50107, Gm50000, B3galt4, Ager, Prrt1, Fkbpl, ENSMUSG00000095142, Snord52, 1110038B12Rik, Cdsn, 2300002M23Rik, ENSMUSG00000049832,
Mir877, H2-T13, ENSMUSG00000092374, ENSMUSG00000092521, Zfp57, Or2h2c, ENSMUSG00000098082, Adgrf5, Ankrd66, Gm35097, Lrfn2, Kif6, Gm9191, Dazl, ENSMUSG00000102212, Gm20098, Gm24730, 1700016K05Rik, Ptprm, Lama1, L3mbtl4, Gm4561, Gm49902, Gm16519, Gm49916,
ENSMUSG00000089105, Gm22858, Snord53, Pcare, Gm31818, ENSMUSG00000092979, ENSMUSG00000117509, Plekhh2, Gm50011, Mcfd2, Epcam, ENSMUSG00000095624, ENSMUSG00000117476, ENSMUSG00000084719, ENSMUSG00000117556, Gm7532, Thoc1, Abhd3, 4930563E18Rik, Gm18764, Gata6, Gm25289, ENSMUSG00000089129, ENSMUSG00000114088, Fhod3,
ENSMUSG00000054745, Epb41l4a, Gm26109, Pcdhb4, Pcdhb5, Pcdhb16, ENSMUSG00000102827, Pcdhga5, BC037039, Mir6981, Gm50398, ENSMUSG00000099024, Gm50206, Spink5, ENSMUSG00000118074, Gm50125, Dtwd2, Gm16283, Pudp, 4933434P08Rik, Gm50365, Slc27a6, Gm38695, Gm50235, ENSMUSG00000118051,
Myoz3, Cdx1, Gm26403, Pde6a, Adrb2, Gm9949, Gm24848, St8sia3, Rps15-ps3, Alpk2, Rax, ENSMUSG00000097907, ENSMUSG00000095972, ENSMUSG00000088166, Atp5f1a, Gm18910, ENSMUSG00000118254, Galr1, Gm50350, Mir5112, ENSMUSG00000100430, Gm50415, Gm38576, Ssh3, Syt12,
Top6bl, Ctsf, Npas4, Cnih2, ENSMUSG00000118263, ENSMUSG00000098865, ENSMUSG00000084221, Mir6990, Catsperz, Plcb3, Flrt1, ENSMUSG00000095690, ENSMUSG00000076370, Or10v9, Gm26993, Gm50363, Abhd17b, Trpm3, Gm41821, Zng1, Gm50425, Ranbp6, Gldc, ENSMUSG00000118374, Pten,
Ch25h, Gm26902, ENSMUSG00000092715, Gm46649, Lgi1, Gm50141, ENSMUSG00000025194, Fgf8, Gm50306, Ina, Col17a1, Nutf2-ps1, Rbm20, Gm50272, Plekhs1, ENSMUSG00000117871, Shtn1, Gm13221, Gm17490, Gm37565, Gm37742, Cubn, Gm37126, Mir511, Gm37697,
Gm13330, Skida1, ENSMUSG00000109733, Gm13344, Gm13327, Gm14441, Rnf208, ENSMUSG00000088171, Lcn12, Kcnt1, Camsap1, Inpp5e, Gm13398, Dbh, Mir7578, Gm13371, ENSMUSG00000087196, Gm13402, Mir3089, Prrx2, Lamc3, ENSMUSG00000094382, Tor2a, Rpl12, Angptl2,
ENSMUSG00000086939, Glo1-ps, Or12k5, Mir181a-2, Mir181b-2, Vmn2r-ps2, Gm25338, Lypd6b, Gm13522, Fmnl2, Gm13559, Gm11099, Gm13576, Gm13613, Gm13622, Myo3b, Gm13631, Sp5, Gm13663, Gm26408, ENSMUSG00000092851, ENSMUSG00000087205, Nfe2l2, E030042O20Rik, ENSMUSG00000054510,
Gm22606, Zfp804a, Fam171b, ENSMUSG00000097187, Or9g8, Or8k38, Or12e9, Or4c15, Or4c110, Or4c118, Or4a70, Or4c12b, Or4c3d, Or4x6, Nup160, C1qtnf4, ENSMUSG00000082108, Pacsin3, ENSMUSG00000083951, ENSMUSG00000086980, Tspan18, Alx4, Mir129-2, Mir129b, ENSMUSG00000083306,
Abtb2, Cd59a, Platr14, Gm20638, Lpcat4, Chrm5, Spint1, Mapkbp1, Gm52968, Epb42, Ckmt1, Slc30a4, ENSMUSG00000053615, ENSMUSG00000089480, Gm14212, Gpat2, Ebf4, Prnp, Prn, Hao1, Sptlc3, Gm11687, Pax1dt, Gm14121, Vsx1,
Gins1, Defb45, ENSMUSG00000089684, Cox4i2, Zfp341, ENSMUSG00000097602, Gm14216, Gss, Gdf5, Gm14169, Myl9, Tgm2, Gm24411, Wfdc5, ENSMUSG00000083740, Tnnc2, Zswim1, ENSMUSG00000092796, ENSMUSG00000093063, ENSMUSG00000089145, Gm14261, Gm14249, Gm16796, Dok5, ENSMUSG00000085949,
Tfap2c, Pck1, Ankrd60, Zfp831, Cdh4, Psma7, Ss18l1, Gm17180, Mir7005, Gm22708, Uckl1os, Myt1, ENSMUSG00000083397, Gm6162, Gm16685, Hey1, Gm15467, Gm6236, ENSMUSG00000103351, ENSMUSG00000082896, ENSMUSG00000102699, Cpa3, Gm26040, Gm37965, ENSMUSG00000085953,
Gm37640, Pex5l, ENSMUSG00000106231, Gm5708, ENSMUSG00000098795, ENSMUSG00000084530, Mir1897, ENSMUSG00000105101, Gm11548, Spry1, ENSMUSG00000077728, Ankrd50, Gm40040, Gm38044, Gm31415, ENSMUSG00000065381, Ndufc1, Gm38252, Foxo1, Gm43804, Gm43805, Postn, ENSMUSG00000083538, Gm18867, Siah2,
4930593A02Rik, ENSMUSG00000104489, Dhx36, Gmps, Vmn2r2, Gm17952, Gm42568, Ift80, Smc4, Gm3351, Bche, Gm29999, Dchs2, 1700036G14Rik, Gatb, ENSMUSG00000085527, Prss48, Gm18403, Insrr, Crabp2, Gm42814, Gm24403, Slc27a3, Sprr3, Lce6a,
Gm16584, Gm16561, ENSMUSG00000098198, H2ac19, Gm20632, ENSMUSG00000106587, H2ac18, Gm20634, ENSMUSG00000105610, ENSMUSG00000104642, Hsd3b9, ENSMUSG00000105641, ENSMUSG00000087759, Gm43465, Sycp1, Gm43581, ENSMUSG00000106105, Eps8l3, Gm12499, Wdr47, Gm9317, Gm26358, Palmd, 4930455H04Rik, Gm42664,
Gm42926, Gm42777, ENSMUSG00000092934, ENSMUSG00000106562, 4930447N08Rik, Tram1l1, Ndst4, ENSMUSG00000105469, D030025E07Rik, Gm43824, Pou5f1-rs4, 6330410L21Rik, Gm43210, Etnppl, Gm43349, Cyp2u1, Npnt, Gm42874, Gm42873, ENSMUSG00000080506, Gm43402, Gm40155, Gm43240, Dnai3, 4930503B20Rik,
Gm10287, ENSMUSG00000065138, Ifi44l, St6galnac5, ENSMUSG00000058508, Gm42968, Gm11798, Clvs1, Gdf6, Cibar1, Slc26a7, Fut9, Pm20d2, Cnr1, Gm12361, Lingo2, Gm22732, Ndufb6, ENSMUSG00000065873, Enho, Hint2, Hrct1, Spaar, Pax5, ENSMUSG00000093185,
ENSMUSG00000083685, ENSMUSG00000087383, ENSMUSG00000082242, Nans, ENSMUSG00000087500, Pgap4, Rps15a-ps8, ENSMUSG00000081428, Gm22300, Mup17, Mup-ps20, Ambp, Gm11212, ENSMUSG00000065913, ENSMUSG00000083943, Brinp1, ENSMUSG00000085034, 2310002L09Rik, Gm11268, Slc24a2, Gm13284, ENSMUSG00000107513, Gm12669, ENSMUSG00000082325, ENSMUSG00000095898,
Hook1, Gm12852, Foxd3, Gm17662, Dio1, Dmrtb1, Gm12737, Zfyve9, ENSMUSG00000085256, Bend5, ENSMUSG00000085323, Atpaf1, C530005A16Rik, Zswim5, ENSMUSG00000086890, ENSMUSG00000095676, Gm12828, Mpl, Gm12863, Gm12868, Foxo6os, Slfnl1, Cited4, Gm12879, ENSMUSG00000083679,
Bmp8b, Nt5c1a, Gm12933, Tfap2e, Gm12939, Gm12947, 1700086P04Rik, Col16a1, ENSMUSG00000083757, Snora73b, Snora73a, Snhg3, ENSMUSG00000089298, Mir7017, Wdtc1, Trnp1, Rhd, ENSMUSG00000086884, Grhl3, Gm13007, Tcea3, Hnrnpr, Gm23834, Zbtb40, Wnt4,
Hspg2, Mir7019, Htr6, Pax7, Igsf21, Gm13047, ENSMUSG00000103366, Gm13055, Fam131c, Kazn, Prdm2, Lrrc38, Aadacl4fm4, Gm42346, Gm13223, Gm13239, Gm13238, ENSMUSG00000082195, ENSMUSG00000082779, Zfp991, ENSMUSG00000095054, ENSMUSG00000081627, Gm15951, Pex14, Slc25a33,
Rps15a-ps3, Gm13090, Gm37141, ENSMUSG00000097871, Hes5, Tmem52, Dvl1, C1qtnf12, Rbm48, Zfp804b, ENSMUSG00000080515, Grm3, ENSMUSG00000106615, Dnd1-ps, Gm26954, Gm43665, Gm9758, Speer4d, ENSMUSG00000105036, Gm16110, Pus7, Gm22054, Gm18038, Fastk, Gm20432,
Gm43141, Gm43143, Atraid, Ucn, ENSMUSG00000107015, Gm43810, Slc5a1, Gm43850, Ctbp1, Zfyve28, Gm22847, Gm43791, ENSMUSG00000103608, Gm43377, Cpz, Gm1043, Msx1, Nsg1, ENSMUSG00000106865, Gm42462, Gm43114, Kcnip4, Gm42769, Slc34a2, ENSMUSG00000090642,
Cckar, Gm25513, 4933402J10Rik, Gm24399, Gm22929, 1700126H18Rik, Gm43279, Limch1, Gm33167, ENSMUSG00000097840, Gm42466, Gm43374, Gabra2, ENSMUSG00000088268, Dcun1d4, Pdgfra, ENSMUSG00000088210, Gm42800, Exoc1l, ENSMUSG00000103529, Gm19060, Gm24792, ENSMUSG00000055961, Gc, Rassf6
